Transcription factor: Zfp37 (zinc finger protein 37)
Species: Mus musculus
Database: DoRothEA, low-confidence levels D and E
Confidence scale: A (highest, curated) to E (lowest, predicted from motifs or co-expression)

Confidence E, positive mode of regulation (72):
- Usp51 (ubiquitin specific protease 51)
- Nkapd1 (NKAP domain containing 1)
- Coil (coilin)
- Unc119b (unc-119 lipid binding chaperone B)
- Tor1aip1 (torsin A interacting protein 1)
- Zkscan5 (zinc finger with KRAB and SCAN domains 5)
- Smarcad1 (SNF2 related chromatin remodeling ATPase with DExD box 1)
- Elp2 (elongator acetyltransferase complex subunit 2)
- Msantd4 (Myb/SANT-like DNA-binding domain containing 4 with coiled-coils)
- Fkbp7 (FK506 binding protein 7)
- Zfp82 (zinc finger protein 82)
- Nme7 (NME/NM23 family member 7)
- Obi1 (ORC ubiquitin ligase 1)
- Mettl14 (methyltransferase 14, N6-adenosine-methyltransferase subunit)
- Zfp872 (zinc finger protein 872)
- Helq (helicase, POLQ-like)
- Cep126 (centrosomal protein 126)
- Zfp84 (zinc finger protein 84)
- Zmym1 (zinc finger, MYM domain containing 1)
- Thumpd1 (THUMP domain containing 1)
- Bbs10 (Bardet-Biedl syndrome 10)
- Zfp1 (zinc finger protein 1)
- Zfp180 (zinc finger protein 180)
- Zfx (zinc finger protein X-linked)
- Bmi1 (Bmi1 proto-oncogene, polycomb ring finger)
- 4930453N24Rik (RIKEN cDNA 4930453N24 gene)
- Gabpa (GA repeat binding protein, alpha)
- Pabpc5 (poly(A) binding protein, cytoplasmic 5)
- Zfp354c (zinc finger protein 354C)
- Lats1 (large tumor suppressor)
- Plekhh2 (pleckstrin homology, MyTH4 and FERM domain containing H2)
- Cnot10 (CCR4-NOT transcription complex, subunit 10)
- Sp4 (trans-acting transcription factor 4)
- Brd3os (bromodomain containing 3, opposite strand)
- Pcnx4 (pecanex homolog 4)
- Wdr35 (WD repeat domain 35)
- Zfp583 (zinc finger protein 583)
- Cep162 (centrosomal protein 162)
- Rnf20 (ring finger protein 20)
- Rtl5 (retrotransposon Gag like 5)
- Zfp322a (zinc finger protein 322A)
- Primpol (primase and polymerase (DNA-directed))
- Mynn (myoneurin)
- Fam161a (family with sequence similarity 161, member A)
- Zscan12 (zinc finger and SCAN domain containing 12)
- Ttf1 (transcription termination factor, RNA polymerase I)
- Ift56 (intraflagellar transport 56)
- Zfp74 (zinc finger protein 74)
- Atg4c (autophagy related 4C, cysteine peptidase)
- Galc (galactosylceramidase)
- Zfy2 (zinc finger protein 2, Y-linked)
- Aasdh (aminoadipate-semialdehyde dehydrogenase)
- Nap1l2 (nucleosome assembly protein 1-like 2)
- Gopc (golgi associated PDZ and coiled-coil motif containing)
- Mto1 (mitochondrial tRNA translation optimization 1)
- Zkscan7 (zinc finger with KRAB and SCAN domains 7)
- Fam133b (family with sequence similarity 133, member B)
- Zfp879 (zinc finger protein 879)
- Zfy1 (zinc finger protein 1, Y-linked)
- Mterf1b (mitochondrial transcription termination factor 1b)
- Zfp426 (zinc finger protein 426)
- Armcx2 (armadillo repeat containing, X-linked 2)
- Herpud2 (HERPUD family member 2)
- Zfp90 (zinc finger protein 90)
- Fam161b (family with sequence similarity 161, member B)
- Trim23 (tripartite motif-containing 23)
- Pigc (phosphatidylinositol glycan anchor biosynthesis, class C)
- Zbtb6 (zinc finger and BTB domain containing 6)
- Mterf1a (mitochondrial transcription termination factor 1a)
- Tcfl5 (transcription factor-like 5 (basic helix-loop-helix))
- Lrrc49 (leucine rich repeat containing 49)
- Cwc22 (CWC22 spliceosome-associated protein)
